Developmental delay-macrocephaly-corpus callosum dysgenesis-intellectual disability syndrome due to NFIB mutation
Homo sapiens, Orphanet rare diseases and associated genes

Identifier: ORPHA:714407
Parent terms: is a Developmental delay-macrocephaly-corpus callosum dysgenesis-intellectual disability syndrome

Associated genes (1):
- NFIB (nuclear factor I B): disease-causing germline mutation(s), PMID:30388402 PMID:36756855
